prostaglandin metabolic process (GO:0006693)
Homo sapiens, miEAA, GO Annotations indirect mature

microRNAs (258):
hsa-miR-3926, hsa-miR-744-5p, hsa-miR-3123, hsa-miR-4779, hsa-miR-4516, hsa-miR-302a-3p, hsa-miR-7977, hsa-miR-5089-5p, hsa-miR-504-3p, hsa-miR-486-3p, hsa-miR-4665-3p, hsa-miR-5004-3p, hsa-miR-9500, hsa-miR-6747-3p, hsa-miR-4284, hsa-miR-133a-3p, hsa-miR-4468, hsa-miR-1910-3p, hsa-miR-485-5p, hsa-miR-4726-3p, hsa-miR-491-5p, hsa-miR-605-3p, hsa-miR-3612, hsa-miR-4465, hsa-miR-2467-3p,
hsa-miR-4739, hsa-miR-3915, hsa-miR-4447, hsa-miR-7106-5p, hsa-miR-3689d, hsa-miR-4731-5p, hsa-miR-219b-3p, hsa-miR-4756-3p, hsa-miR-520a-3p, hsa-miR-4781-5p, hsa-miR-6770-5p, hsa-miR-4430, hsa-miR-6791-3p, hsa-miR-513a-3p, hsa-miR-125b-5p, hsa-miR-4472, hsa-miR-6788-3p, hsa-miR-4476, hsa-miR-6771-3p, hsa-miR-4747-3p, hsa-miR-302e, hsa-miR-15a-5p, hsa-miR-3655, hsa-miR-6742-5p, hsa-miR-6876-5p,
hsa-miR-130b-3p, hsa-miR-377-5p, hsa-miR-6760-5p, hsa-miR-15b-5p, hsa-miR-193b-3p, hsa-miR-20a-5p, hsa-miR-6769b-5p, hsa-miR-301a-3p, hsa-miR-3929, hsa-miR-6743-3p, hsa-miR-4722-3p, hsa-miR-6807-5p, hsa-miR-4768-3p, hsa-miR-7854-3p, hsa-miR-4327, hsa-miR-4483, hsa-miR-6787-3p, hsa-miR-4279, hsa-miR-133b, hsa-miR-6754-5p, hsa-miR-3202, hsa-miR-520b-3p, hsa-miR-486-5p, hsa-miR-106a-3p, hsa-miR-363-5p,
hsa-miR-570-3p, hsa-miR-587, hsa-miR-25-5p, hsa-miR-6499-3p, hsa-miR-4710, hsa-miR-6511a-5p, hsa-miR-339-5p, hsa-miR-6851-5p, hsa-miR-4295, hsa-miR-6856-5p, hsa-miR-1976, hsa-miR-4474-3p, hsa-miR-92b-5p, hsa-miR-302f, hsa-miR-663a, hsa-miR-302c-3p, hsa-miR-4649-3p, hsa-miR-6847-5p, hsa-miR-4434, hsa-miR-520c-3p, hsa-miR-150-5p, hsa-miR-1207-5p, hsa-miR-1915-3p, hsa-miR-6869-5p, hsa-miR-665,
hsa-miR-4698, hsa-miR-216a-5p, hsa-miR-5196-5p, hsa-miR-6764-5p, hsa-miR-7515, hsa-miR-6880-5p, hsa-miR-186-3p, hsa-miR-4433a-3p, hsa-miR-664a-3p, hsa-miR-450a-1-3p, hsa-miR-216b-5p, hsa-miR-24-3p, hsa-miR-6893-5p, hsa-miR-21-3p, hsa-miR-3714, hsa-miR-6796-5p, hsa-miR-6504-3p, hsa-miR-552-3p, hsa-miR-3170, hsa-miR-4763-3p, hsa-miR-302b-3p, hsa-miR-4289, hsa-miR-335-5p, hsa-miR-6878-5p, hsa-miR-4270,
hsa-miR-619-5p, hsa-miR-3666, hsa-miR-6513-5p, hsa-miR-17-5p, hsa-miR-342-3p, hsa-miR-6787-5p, hsa-miR-8485, hsa-miR-660-3p, hsa-miR-147a, hsa-miR-98-5p, hsa-miR-365a-3p, hsa-miR-6766-5p, hsa-miR-4421, hsa-miR-6854-5p, hsa-miR-3065-3p, hsa-miR-6795-5p, hsa-miR-7151-3p, hsa-miR-1297, hsa-miR-6888-5p, hsa-miR-1252-5p, hsa-miR-595, hsa-miR-940, hsa-miR-520f-3p, hsa-miR-3928-3p, hsa-miR-455-3p,
hsa-miR-6885-5p, hsa-miR-6778-3p, hsa-miR-522-3p, hsa-miR-6086, hsa-miR-520h, hsa-miR-124-3p, hsa-miR-20b-5p, hsa-miR-26a-5p, hsa-miR-1234-3p, hsa-miR-365b-3p, hsa-miR-6745, hsa-miR-636, hsa-miR-520d-3p, hsa-miR-4800-3p, hsa-miR-1228-3p, hsa-miR-5697, hsa-miR-6758-5p, hsa-miR-548s, hsa-miR-6771-5p, hsa-miR-454-3p, hsa-miR-106a-5p, hsa-miR-4701-5p, hsa-miR-153-5p, hsa-miR-302d-3p, hsa-miR-484,
hsa-miR-6884-5p, hsa-miR-650, hsa-miR-6887-5p, hsa-miR-6808-5p, hsa-miR-3187-3p, hsa-miR-373-3p, hsa-miR-615-3p, hsa-miR-1281, hsa-miR-4756-5p, hsa-miR-4722-5p, hsa-miR-520g-3p, hsa-miR-588, hsa-miR-4435, hsa-miR-372-3p, hsa-miR-7160-5p, hsa-miR-92a-3p, hsa-miR-155-5p, hsa-miR-3122, hsa-miR-1200, hsa-miR-5589-5p, hsa-miR-3165, hsa-miR-7107-5p, hsa-miR-328-5p, hsa-miR-4747-5p, hsa-miR-7855-5p,
hsa-miR-3913-5p, hsa-miR-6134, hsa-miR-3135b, hsa-miR-130a-3p, hsa-miR-629-3p, hsa-miR-21-5p, hsa-miR-4755-3p, hsa-miR-6890-5p, hsa-miR-195-5p, hsa-miR-3151-5p, hsa-miR-520e-3p, hsa-miR-3652, hsa-miR-1827, hsa-miR-658, hsa-miR-106b-5p, hsa-miR-16-5p, hsa-miR-519d-3p, hsa-miR-5571-5p, hsa-miR-4537, hsa-miR-18a-3p, hsa-miR-544b, hsa-miR-6516-5p, hsa-miR-4324, hsa-miR-3919, hsa-miR-7109-5p,
hsa-miR-526b-3p, hsa-miR-6849-3p, hsa-miR-4441, hsa-miR-4478, hsa-miR-122-5p, hsa-miR-3190-5p, hsa-miR-1321, hsa-miR-6829-3p, hsa-miR-6855-5p, hsa-miR-7847-3p, hsa-miR-887-5p, hsa-miR-5703, hsa-miR-6805-5p, hsa-miR-4742-3p, hsa-miR-193b-5p, hsa-miR-5699-3p, hsa-miR-1247-3p, hsa-miR-6756-5p, hsa-miR-6727-3p, hsa-miR-1908-5p, hsa-miR-26b-5p, hsa-miR-301b-3p, hsa-miR-6769a-5p, hsa-miR-5580-5p, hsa-miR-6748-5p,
hsa-miR-6746-5p, hsa-miR-6840-3p, hsa-miR-1293, hsa-miR-383-3p, hsa-miR-2355-5p, hsa-miR-765, hsa-miR-93-5p, hsa-miR-6506-5p
